# intracellular amino acid homeostasis

Organism: Schizosaccharomyces pombe
Source: Gene Ontology annotations
Aspect: biological process
Evidence codes: IBA biological aspect of ancestor

A homeostatic process involved in the maintenance of a steady state level of amino acids within a cell.

Genes annotated directly (3):
- SPOM_SPAC2E12.03C (vacuolar basic amino acid transmembrane transporter): involved in, IBA
- stm1 (G-protein-coupled receptor Stm1): involved in, IBA
- SPOM_SPAC4C5.03 (multispanning membrane protein, CTNS/PQ domain protein): involved in, IBA

Identifier: GO:0080144
Synonyms: cellular amino acid homeostasis
Parent terms: is a intracellular chemical homeostasis
